Disease: Lewy Body Disease
Species: Homo sapiens
Database: Comparative Toxicogenomics Database
Identifier: MESH:D020961

Marker or mechanism genes (22):
- AGER (advanced glycosylation end-product specific receptor): PMID 16141792
- AIF1 (allograft inflammatory factor 1): PMID 19276553
- BECN1 (beclin 1): PMID 19628769
- EDN1 (endothelin 1): PMID 19276553
- ENO2 (enolase 2): PMID 30236862
- GBA1 (glucosylceramidase beta 1): PMID 22803570, 33589841
- GFAP (glial fibrillary acidic protein): PMID 19276553
- IGF1R (insulin like growth factor 1 receptor): PMID 19276553
- IGF2 (insulin like growth factor 2): PMID 19276553
- IGF2R (insulin like growth factor 2 receptor): PMID 19276553
- INS (insulin): PMID 19276553
- INSR (insulin receptor): PMID 19276553
- MAG (myelin associated glycoprotein): PMID 19276553
- MAP2 (microtubule associated protein 2): PMID 30236862
- NGF (nerve growth factor): PMID 19276553
- NTRK1 (neurotrophic receptor tyrosine kinase 1): PMID 19276553
- NTRK2 (neurotrophic receptor tyrosine kinase 2): PMID 19276553
- PPARGC1A (PPARG coactivator 1 alpha): PMID 30236862
- SNCA (synuclein alpha): PMID 16141792, 19628769
- SNCB (synuclein beta): OMIM 127750
- SOD2 (superoxide dismutase 2): PMID 16141792
- TH (tyrosine hydroxylase): PMID 30236862
